Organism: Homo sapiens
Source: miEAA, miRPathDB Reactome mature

microRNAs (9):
- hsa-miR-1255a
- hsa-miR-29a-3p
- hsa-miR-29b-3p
- hsa-miR-29c-3p
- hsa-miR-1255b-5p
- hsa-miR-302b-5p
- hsa-miR-199a-3p
- hsa-miR-17-3p
- hsa-miR-302d-5p

microRNA set: Integrin cell surface interactions
